Myasthenic Syndromes, Congenital, Slow Channel
Homo sapiens, DisGeNET, curated associations

UMLS: C0751885
Class: Disease or Syndrome

Associated genes (16):
- CHRNB1 (cholinergic receptor nicotinic beta 1 subunit): score 0.30; CTD; 0 papers
- CHRND (cholinergic receptor nicotinic delta subunit): score 0.30; CTD; 0 papers
- CHRNG (cholinergic receptor nicotinic gamma subunit): score 0.30; CTD; 1 papers
- COL13A1 (collagen type XIII alpha 1 chain): score 0.30; CTD; 0 papers
- DPAGT1 (dolichyl-phosphate N-acetylglucosaminephosphotransferase 1): score 0.30; CTD; 0 papers
- GFPT1 (glutamine--fructose-6-phosphate transaminase 1): score 0.30; CTD; 1 papers
- LRP4 (LDL receptor related protein 4): score 0.30; CTD; 0 papers
- SCN4A (sodium voltage-gated channel alpha subunit 4): score 0.30; CTD; 1 papers
- SLC18A3 (solute carrier family 18 member A3): score 0.30; CTD; 0 papers
- SNAP25 (synaptosome associated protein 25): score 0.30; CTD; 0 papers
- PREPL (prolyl endopeptidase like): score 0.30; CTD; 0 papers
- SLC5A7 (solute carrier family 5 member 7): score 0.30; CTD; 0 papers
- ALG2 (ALG2 alpha-1,3/1,6-mannosyltransferase): score 0.30; CTD; 0 papers
- SYT2 (synaptotagmin 2): score 0.30; CTD; 0 papers
- ALG14 (ALG14 UDP-N-acetylglucosaminyltransferase subunit): score 0.30; CTD; 0 papers
- AGRN (agrin): score 0.30; CTD; 0 papers
